Compounds and their targets, Probes & Drugs
Organism: Homo sapiens

PD082486: EGFR (biochemical pActivity 8.52); ERBB2 (biochemical pActivity 7.51)
pan-HER-IN-2: EGFR (biochemical pActivity 8.62); ERBB2 (biochemical pActivity 7.12); ERBB4 (biochemical pActivity 8.7)
PD134668: EGFR (biochemical pActivity 8.64); ERBB2 (biochemical pActivity 6.8)
ICX5600042: EGFR (biochemical pActivity 8.72; cellular pActivity 8.09)
YS-67: EGFR (biochemical pActivity 8.89)
NRC-2694: EGFR (biochemical pActivity 8.94)
OSI-413: EGFR (biochemical pActivity 9.0)
PD083532: EGFR (biochemical pActivity 9.0); ERBB2 (biochemical pActivity 7.15)
EGFR-IN-17: EGFR (biochemical pActivity 9.03; cellular pActivity 7.5); BTK (biochemical pActivity 8.36)
AG-1557: EGFR (biochemical pActivity 9.05; cellular pActivity 8.59)
PD134674: EGFR (biochemical pActivity 9.3); ERBB2 (biochemical pActivity 5.89)
PD235486: EGFR (biochemical pActivity 9.4); FGFR2 (covalent; biochemical pActivity 6.5)
OBX02-011: EGFR (biochemical pActivity 9.4); MET (biochemical pActivity 9.0)
PD169880: EGFR (biochemical pActivity 9.47); BTK (covalent; biochemical pActivity 8.8; cellular pActivity 8.6)
JBJ-04-125-02: EGFR (biochemical pActivity 9.64; cellular pActivity 7.14)
BAY 2476568: EGFR (biochemical pActivity 9.85)
PD187049: EGFR (biochemical pActivity 9.92; cellular pActivity 9.92)
PD242945: EGFR (cellular pActivity 4.58)
ML338 Analog: EGFR (cellular pActivity 4.78)
PD242833: EGFR (cellular pActivity 4.91)
PD215314: EGFR (cellular pActivity 5.18)
PD215316: EGFR (cellular pActivity 5.23)
PD182799: EGFR (cellular pActivity 5.25)
PD215315: EGFR (cellular pActivity 5.45)
PD181686: EGFR (cellular pActivity 5.6); PDGFRB (cellular pActivity 5.08)
PD215313: EGFR (cellular pActivity 5.64)
COCHLIOBOLIC ACID: EGFR (cellular pActivity 5.8)
PD187053: EGFR (cellular pActivity 5.96)
PD215312: EGFR (cellular pActivity 5.96)
ICX5609208: EGFR (cellular pActivity 6.16)
PD217757: EGFR (cellular pActivity 6.22)
Akt3 degrader 1: EGFR (cellular pActivity 6.24); AKT3 (cellular pActivity 7.89)
PD181843: EGFR (cellular pActivity 6.24); ERBB2 (cellular pActivity 5.73)
PD172015: EGFR (cellular pActivity 6.33)
PD224881: EGFR (cellular pActivity 6.35); BMX (cellular pActivity 6.47); BTK (covalent; biochemical pActivity 8.04; cellular pActivity 8.04)
JBJ-07-200: EGFR (cellular pActivity 6.41)
PD178027: EGFR (cellular pActivity 6.45)
PD171997: EGFR (cellular pActivity 6.5)
PD171993: EGFR (cellular pActivity 6.58)
ICX5609214: EGFR (cellular pActivity 6.6)
